Set: peripheral ganglion
Species: Homo sapiens
Database: Harmonizome dataset TISSUES Experimental Tissue Protein Expression Evidence Scores
Set type: tissue
Association: protein-tissue associations by integrating evidence from experimental studies
Measurement: association by data aggregation

Genes (26):
- CALM2 (calmodulin 2)
- RPL32 (ribosomal protein L32)
- RPL27A (ribosomal protein L27a)
- RPLP1 (ribosomal protein lateral stalk subunit P1)
- NUP210L (nucleoporin 210 like)
- RPL41 (ribosomal protein L41)
- RPS11 (ribosomal protein S11)
- RPS15 (ribosomal protein S15)
- RPS18 (ribosomal protein S18)
- VIM (vimentin)
- TMSB4XP8 (TMSB4X pseudogene 8)
- PMP22 (peripheral myelin protein 22)
- RPL39 (ribosomal protein L39)
- NEFL (neurofilament light chain)
- TUBA1A (tubulin alpha 1a)
- RPL37A (ribosomal protein L37a)
- RPS23 (ribosomal protein S23)
- RPS29 (ribosomal protein S29)
- TMSB4X (thymosin beta 4 X-linked)
- FTH1 (ferritin heavy chain 1)
- S100A10 (S100 calcium binding protein A10)
- B2M (beta-2-microglobulin)
- APOD (apolipoprotein D)
- TMSB10 (thymosin beta 10)
- UBC (ubiquitin C)
- TPT1 (tumor protein, translationally-controlled 1)
